Organism: Homo sapiens
Source: Comparative Toxicogenomics Database

Marker or mechanism genes (55):
- A: PMID 37769864
- ACTA2 (actin alpha 2, smooth muscle): PMID 31697999
- ADAM10 (ADAM metallopeptidase domain 10): PMID 32715474
- ADRA2C (adrenoceptor alpha 2C): PMID 20083574
- ADRB2 (adrenoceptor beta 2): PMID 25193472
- AGT (angiotensinogen): PMID 12414515, 18785976, 19373235, 25398788, 25807386
- AGTR1 (angiotensin II receptor type 1): PMID 9596920
- AKT1 (AKT serine/threonine kinase 1): PMID 24448315
- ALB (albumin): PMID 24309158
- ANGPT1 (angiopoietin 1): PMID 18480750, 18626492
- APLN (apelin): PMID 30634441
- APOE (apolipoprotein E): PMID 32081687
- ATM (ATM serine/threonine kinase): PMID 24358288
- ATP6AP2 (ATPase H+ transporting accessory protein 2): PMID 21795644
- CDH1 (cadherin 1): PMID 31697999
- CHRNA1 (cholinergic receptor nicotinic alpha 1 subunit): PMID 19690163
- COL1A1 (collagen type I alpha 1 chain): PMID 20388698
- COL1A2 (collagen type I alpha 2 chain): PMID 20388698
- COL3A1 (collagen type III alpha 1 chain): PMID 20388698
- CTNNB1 (catenin beta 1): PMID 29394407
- CYP19A1 (cytochrome P450 family 19 subfamily A member 1): PMID 22028442
- DCN (decorin): PMID 16005714
- FECH (ferrochelatase): PMID 10464147
- GPX4 (glutathione peroxidase 4): PMID 26042203
- IL4 (interleukin 4): PMID 24286936
- LEPR (leptin receptor): PMID 20567778, 29988851, 36066211
- LGALS3 (galectin 3): PMID 27870162
- LIPA (lipase A, lysosomal acid type): PMID 35679793
- MAP2K7 (mitogen-activated protein kinase kinase 7): PMID 21284947
- MIR21 (microRNA 21): PMID 23469132, 33733575
- MIR217 (microRNA 217): PMID 26891083
- MIR30D (microRNA 30d): PMID 31697999
- MIR30E (microRNA 30e): PMID 31697999
- MIRLET7F-2: PMID 31570982
- NOTCH2 (notch receptor 2): PMID 32715474
- NPR1 (natriuretic peptide receptor 1): PMID 20881240
- PDGFB (platelet derived growth factor subunit B): PMID 22004089
- PDGFD (platelet derived growth factor D): PMID 25280005
- PIK3CG (phosphatidylinositol-4,5-bisphosphate 3-kinase catalytic subunit gamma): PMID 12963636
- PTGS2 (prostaglandin-endoperoxide synthase 2): PMID 11872629
- REN (renin): PMID 12414515
- SFRP1 (secreted frizzled related protein 1): PMID 30377735
- SIRT1 (sirtuin 1): PMID 20651248
- SIRT6 (sirtuin 6): PMID 35798905
- SLC27A2 (solute carrier family 27 member 2): PMID 28871336
- SOD2 (superoxide dismutase 2): PMID 19293248
- STAT3 (signal transducer and activator of transcription 3): PMID 24448315
- TAC1 (tachykinin precursor 1): PMID 28647476
- TGFB1 (transforming growth factor beta 1): PMID 10469268, 16306446, 17947678, 18705752, 24142982
- THBS1 (thrombospondin 1): PMID 16005714
- THG1L (tRNA-histidine guanylyltransferase 1 like): PMID 21784897
- TLR4 (toll like receptor 4): PMID 27585667
- TNF (tumor necrosis factor): PMID 18034274
- TRPC6 (transient receptor potential cation channel subfamily C member 6): PMID 39226116
- VIM (vimentin): PMID 28450285, 31697999

Therapeutic target genes (15):
- IL1RN (interleukin 1 receptor antagonist): PMID 7637259
- DKK3 (dickkopf Wnt signaling pathway inhibitor 3): PMID 40262053
- BACH1 (BTB domain and CNC homolog 1): PMID 38573338
- CEBPB (CCAAT enhancer binding protein beta): PMID 29266779
- S1PR2 (sphingosine-1-phosphate receptor 2): PMID 37169277
- IL1B (interleukin 1 beta): PMID 25388157
- CSF3 (colony stimulating factor 3): PMID 18785976, 20005281
- KLK1 (kallikrein 1): PMID 18227104
- BMP10 (bone morphogenetic protein 10): PMID 31712309
- CCND2 (cyclin D2): PMID 16306446
- ADRA2A (adrenoceptor alpha 2A): PMID 20083574
- ADCY5 (adenylate cyclase 5): PMID 25193472
- MIR133A1 (microRNA 133a-1): PMID 19893015
- SPHK1 (sphingosine kinase 1): PMID 19657322
- HMOX1 (heme oxygenase 1): PMID 18784349

Disease: Fibrosis
Identifier: MESH:D005355
